teratocarcinoma
Mus musculus, Rat Genome Database disease ontology annotations

A mixed germ cell tumor that is a mixture of teratoma with embryonal carcinoma, or with choriocarcinoma, or with both.

Identifier: DOID:3305
Synonyms: mixed embryonal carcinoma and teratoma; teratocarcinomas
Parent terms: is a mixed cell type cancer; is a germ cell and embryonal cancer; is a mixed germ cell cancer
Evidence codes: IAGP association of genotype and phenotype; ISO sequence orthology

Genes annotated directly (4):
- Dnd1 (DND microRNA-mediated repression inhibitor 1): ISO PMID:22655094
- Afp (alpha fetoprotein): ISO PMID:68943
- Dab2 (disabled 2, mitogen-responsive phosphoprotein): ISO from ClinVar PMID:25741868
- H19 (H19, imprinted maternally expressed transcript): IAGP PMID:18719115
